Set: CAVIN2-AS1
Species: Homo sapiens
Database: Enrichr library lncHUB lncRNA Co-Expression
Set type: genes whose expression correlates most with the named gene across public RNA-seq samples
Resource: https://amp.pharm.mssm.edu/lnchub/

Genes (100):
AFF1 AGER AKAP13 AOC3 APOLD1 ARHGAP31 ARHGEF15 C1QTNF7 CALCOCO1 CALCRL CAV1 CAVIN2 CBX7 CCDC85A CCM2L CCN1 CD93 CDH5 CLEC14A CPED1 CREBRF CSRNP1 DIPK2B DIXDC1 DLC1
DUSP1 ECSCR EMCN EML1 EPAS1 ESAM FAT4 FCN3 FERMT2 FHL5 FMO2 FZD4 GIMAP6 GIMAP8 GPIHBP1 GRK5 HEG1 ITGA1 JCAD KLF6 KLF9 LATS2 LDB2 LIMCH1 MYCT1
MYO9A NEDD9 NOTCH4 OR51A2 OR51A4 OR51A7 OR51C1 OR51F1 OR51F2 OR51G1 OR51S1 OR51T1 PALM2AKAP2 PARD3B PCYOX1 PECAM1 PER1 PHACTR2 PRX PTPN21 PTPRM RBMS2 RBMS3 RGCC ROBO4
S1PR1 SCARF1 SELP SFTPC SHROOM4 SLCO2A1 SNRK STARD13 STARD8 SYNE1 SYT15 TACC1 TEK TGFBR2 TIE1 TMEM245 TNS1 TNS2 UTRN VWF WWC2 ZBTB16 ZBTB20 ZBTB4 ZNF366
